Organism: Rattus norvegicus
Source: Gene Ontology annotations
Aspect: biological process
Evidence codes: IBA biological aspect of ancestor; IEA electronic annotation; ISO sequence orthology; ISS sequence or structural similarity

Genes annotated directly (4):
- AABR07026291.1: involved in, IEA
- Ccdc88a (coiled-coil and HOOK domain protein 88A): involved in, IEA
- Myo10 (myosin X): involved in, ISS; IBA
- Prickle1 (prickle planar cell polarity protein 1): involved in, ISO

Genes annotated directly: involved in, IBA (19):
- Kif12 (kinesin family member 12)
- Kif14 (kinesin family member 14)
- Kif15 (kinesin family member 15)
- Kif18a (kinesin family member 18A)
- Kif18b (kinesin family member 18B)
- Kif19 (kinesin family member 19)
- Kif20b (kinesin family member 20B)
- Kif21a (kinesin family member 21A)
- Kif21b (kinesin family member 21B)
- Kif22 (kinesin family member 22)
- Kif23 (kinesin family member 23)
- Kif27 (kinesin family member 27)
- Kif2a (kinesin family member 2A)
- Kif2b (kinesin family member 2B)
- Kif2c (kinesin family member 2C)
- Kif3c (kinesin family member 3C)
- Kif6 (kinesin family member 6)
- Kifc1 (kinesin family member C1)
- Map6 (microtubule-associated protein 6)

Genes annotated directly: involved in, IEA; IBA (5):
Ccdc88b, Ccdc88c, Hook1, Hook2, Hook3

Further genes annotated to more specific terms (198):
AABR07046707.1, Actb, Actn4, Actr10, Actr1a, Agbl4, Agtpbp1, Ank3, Ap3b1, Ap3b2, Ap3d1, Ap3m1, Ap3m2, Ap3s1, Ap3s2, App, Arhgap21, Arl3, Arl8a, Arl8b, Armc10, Armcx1, Armcx2, Armcx3, Armcx6,
Arrb1, Atg16l1, Atg5, Bbs12, Bicd1, Bicd2, Bicdl2, Bloc1s1, Bloc1s2, Bloc1s3, Bloc1s4, Bloc1s5, Bloc1s6, Borcs5, Bsn, Caly, Camsap3, Capza1, Capzb, Ccdc186, Cdc42, Cep131, Cilk1, Clip3, Cln3,
Copg1, Cttn, Daw1, Dctn1, Dctn2, Dctn3, Dctn4, Dctn5, Dctn6, Dlg2, Dst, Dtnbp1, Dync1h1, Dync1i1, Dync1i2, Dync2h1, Dync2i1, Dync2i2, Dync2li1, Dynll1, Dynlrb1, Dynlt2b, ENSRNOG00000062839, F8a1, Flot2,
Fnbp1l, Fyco1, Get4, Grk2, Hap1, Hdac6, Hif1a, Hnrnpu, Hps1, Hsbp1, Hspa8, Hspb1, Htt, Ift122, Ift140, Ift172, Ift20, Ift25, Ift27, Ift43, Ift46, Ift52, Ift54, Ift56, Ift57,
Ift70a1, Ift70a2, Ift70b, Ift74, Ift81, Kif13a, Kif13b, Kif17, Kif1a, Kif1b, Kif1c, Kif28, Kif3a, Kif3b, Kif5a, Kif5b, Kif5c, Kifap3, Kifbp, Kifc2, Klc1, Klc2, Klc3, Lca5, Lca5l,
LOC134484027, Madd, Mak, Map1a, Map1b, Map2k1, Mapk8ip3, Mapt, Mecp2, Mgarp, Mreg, Myo19, Myo1c, Myo5a, Nde1, Ndel1, Nefh, Nefl, Nefm, Neto1, Nme7, Pafah1b1, Pcm1, Pex14, Ppfia2,
Prkcz, Pura, Rab17, Rab1a, Rab21, Rab27b, Rabgef1, Rabl2, Rasgrp1, Rhot1, Rhot2, Rnf135, Rpgr, Septin9, Sfpq, Snapin, Sod1, Spag17, Spast, Spg11, Spg7, Ssna1, Ssx2ip, Stau1, Stau2,
Sun1, Sun2, Sybu, Syne2, Syt4, Tanc2, Terf2, Tmem108, Tmem201, Trak1, Trak2, Trim46, Ttc21b, Tub, Tuba1a, Tulp3, Ubb, Uchl1, Vamp7, Wasf1, Wasl, Wdr19, Wdr35

GO term: cytoskeleton-dependent intracellular transport
The directed movement of substances along cytoskeletal fibers such as microfilaments or microtubules within a cell.
Identifier: GO:0030705
Parent terms: is a intracellular transport
Child terms with annotated genes: transport along microtubule (192); actin filament-based transport (8); vesicle cytoskeletal trafficking (55)
